# transcription factor TFIIH core complex

Organism: Homo sapiens
Source: miEAA, miRPathDB GO Cellular component mature

microRNAs (1):
hsa-miR-324-3p
